Organism: Saccharomyces cerevisiae S288C
Source: Gene Ontology annotations
Aspect: biological process
Evidence codes: IDA direct assay; IEA electronic annotation; IGI genetic interaction; IMP mutant phenotype; IPI physical interaction

Genes annotated directly (7):
- ACM1 (Acm1p): involved in, IDA PMID:18519589; IDA PMID:18596038
- BMH1 (14-3-3 family protein BMH1): involved in, IPI with ACM1 (part of mitotic cell cycle) PMID:17030612; IEA
- BMH2 (14-3-3 family protein BMH2): involved in, IPI with ACM1 (part of mitotic cell cycle) PMID:17030612; IEA
- IPA1 (putative polyadenylation protein): involved in, IMP PMID:32009536
- LAG2 (Lag2p): involved in, IMP PMID:19763088; IGI with RUB1 PMID:19942853
- SIZ1 (SUMO ligase SIZ1): involved in, IDA (has input RSP5) PMID:23443663; IMP (has input RSP5) PMID:23443663
- TYC1 (Tyc1p): involved in, IDA (has input ComplexPortal:CPX-760) PMID:29883473; IMP (has input ComplexPortal:CPX-760) PMID:29883473

Further genes annotated to more specific terms (2):
HRD3, STP22

GO term: negative regulation of protein ubiquitination
Any process that stops, prevents, or reduces the frequency, rate or extent of the addition of ubiquitin groups to a protein.
Identifier: GO:0031397
Synonyms: down regulation of protein ubiquitination; down-regulation of protein ubiquitination; downregulation of protein ubiquitination
Parent terms: is a regulation of protein ubiquitination; is a negative regulation of protein modification by small protein conjugation or removal
Regulates: negatively regulates protein ubiquitination
Child terms with annotated genes: negative regulation of protein polyubiquitination (1); negative regulation of protein autoubiquitination (1)
